# INAVOLISIB

Organism: Homo sapiens
Source: DGIdb

Targets (5):
- PIK3CD (phosphatidylinositol-4,5-bisphosphate 3-kinase catalytic subunit delta): inhibitor; GuideToPharmacology
- PIK3CB (phosphatidylinositol-4,5-bisphosphate 3-kinase catalytic subunit beta): inhibitor; GuideToPharmacology
- FGFR2 (fibroblast growth factor receptor 2): JAX-CKB
- PIK3CG (phosphatidylinositol-4,5-bisphosphate 3-kinase catalytic subunit gamma): inhibitor; GuideToPharmacology, TTD
- PIK3CA (phosphatidylinositol-4,5-bisphosphate 3-kinase catalytic subunit alpha): inhibitor; ChEMBL, GuideToPharmacology, JAX-CKB, OncoKB
